# glutamate 5-kinase activity

Organism: Aspergillus nidulans FGSC A4
Source: Gene Ontology annotations
Aspect: molecular function
Evidence codes: IBA biological aspect of ancestor; IEA electronic annotation

Catalysis of the reaction: L-glutamate + ATP = L-glutamyl 5-phosphate + ADP + H+.

Genes annotated directly (1):
- ANIA_05817 (glutamate 5-kinase): enables, IBA; IEA

Identifier: GO:0004349
Parent terms: is a phosphotransferase activity, carboxyl group as acceptor; is a amino acid kinase activity
